Organism: Mus musculus
Source: Enrichr library KOMP2 Mouse Phenotypes 2022
Set type: genes associated with a phenotype
Resource: https://www.mousephenotype.org/

Genes (89):
Nthl1, Adgrl4, Hectd3, Gal3st1, Fbxo38, Lhcgr, Ube2g1, Pfkm, Btbd2, Ccdc124, Shank1, Plxna4, Hacd3, Pdlim7, Dnase1l3, Fah, Cln8, Tnfaip8l1, Tnn, Pde5a, Kcnn4, Asic3, Muc5b, Tph2, Dagla,
Pkdcc, Ube2f, Il17a, Chsy1, Zrsr2, Sugp1, Id3, Bmpr1b, Mtap, Hif1an, Cacna1i, Ythdf3, Msi2, Fmo5, Fgd5, Garem1, Cacna1c, Pank1, Grik5, Akap13, Kif9, Arhgef2, Sema6c, Nup210, Chchd2,
Malrd1, Rbbp4, Eloa, Hoxa4, Sowaha, Rgl1, Zbtb16, Sbf1, Wipi1, Adrb2, Pdcd7, Ccbe1, Padi4, Cdh11, Pax6, Meis3, Kdm1a, Zfc3h1, Cysltr2, Il17ra, Il9r, Maf, Sox21, Ssr1, Bst2,
Trim61, Epha3, Cthrc1, Phkg1, Ffar3, Ubqln4, Pign, Oprl1, Duox2, Il9, Pof1b, Etv6, Gpc1, Tgfbr2

Set: Small Liver (MP:0000601)
